# DEBRISOQUIN

Organism: Homo sapiens
Source: DGIdb

Targets (7):
- ADRA1A (adrenoceptor alpha 1A): TEND, TdgClinicalTrial
- ADRA1B (adrenoceptor alpha 1B): TEND, TdgClinicalTrial
- ADRA1D (adrenoceptor alpha 1D): TEND, TdgClinicalTrial
- ADRA2A (adrenoceptor alpha 2A): TEND, TdgClinicalTrial
- ADRA2B (adrenoceptor alpha 2B): TEND, TdgClinicalTrial
- ADRA2C (adrenoceptor alpha 2C): TEND, TdgClinicalTrial
- SLC6A2 (solute carrier family 6 member 2): inhibitor; ChEMBL
